# MAP2K5 human kinase ARCHS4 coexpression

Organism: Homo sapiens
Source: Enrichr library ARCHS4 Kinases Coexp
Set type: genes whose expression correlates most with the named gene across public RNA-seq samples
Resource: http://amp.pharm.mssm.edu/archs4

Genes (299):
CCDC102B, KLHDC2, RND3, NELFE, RP11-17M15.2, FAM234A, TSEN15, CD2BP2, MAGED1, RCN2, PHF21A, ISYNA1, THNSL1, SERPINA5, NDEL1, DAZL, USP11, NCKAP5L, CLCNKA, AASDHPPT, KCTD7, NDFIP1, PLEKHG1, RNF17, YWHAQ,
MAJIN, STRADB, UBA1, FEZ1, RPL37P2, TUBGCP3, TMEM94, PAX3, RP11-927P21.12, HSDL1, GTF2IP9, YJEFN3, ZC3H3, TTYH1, ACTR2, KLHL22, MTNR1B, RBBP9, PPP5C, RPL23AP95, ARRDC3, NT5C2, TPGS2, RBM5, PGM5,
MAPRE3, CELP, HERC2P2, LRSAM1, AC004951.5, PTP4A1, RP11-632C17__A.1, NUP210, VN1R76P, ZNF648, FCRL6, KIF1B, AMHR2, CCDC74BP1, KIR2DL3, PITRM1, RP5-1099D15.1, RAB8B, ENO2, SLC41A3, TSPAN3, RAB6A, RUSC2, MATR3, SCAF4,
BTNL2, CNTNAP3P2, SH3BGR, PLA2G6, APBB3, SLC9A8, CAPRIN1, RAB44, AP002381.2, ATXN7L2, RCN1, ENTPD6, MAP2, ZBTB49, INHA, UBE2D2, GAS2L3, PRSS53, EYS, MARCHF5, WSB1, CIRBP, SP2, SLC16A14, TUBB2B,
TBL3, RP11-392E22.9, RP11-266L9.6, NT5C3B, SUN3, C17orf100, HSF2, PTN, IPO13, SIN3B, PIDD1, NTRK2, RP1-130H16.18, PDK3, FOXD2, CLCN3, DERL1, SLC71A1, STK39, CH17-296N19.1, INCA1, KAT2A, NFRKB, MRFAP1, UPF1,
SLC38A10, TMEM59L, TOP1, PNKP, SLC19A4P, CLEC18B, ADCY2, AL365181.1, MFF, ETNK2, PPP2R5B, KMT2E, PLAGL1, APC, RP11-157F20.1, RTN3, TRAPPC9, DCTN1, RTL6, PREPL, RGPD1, PLD3, PRRC2B, NDUFV1, CNN3,
BICD1, SMYD2, RP11-96J15.2, PCDHA6, CENPT, NGRN, NLGN3, RXRB, JMJD7, APBB1, EIF4G2, TMEM26, CRISPLD1, ARHGAP21, AC004754.3, PARD3B, RPL37AP1, PDK2, TOLLIP, SPSB3, ADD1, SPO11, FEM1C, POMT1, SMG7,
ATG4B, KLHDC3, MED16, PRNP, NUP133, MED24, ATXN10, RPL29P23, RP1-206D15.5, PGK1, ELANE, STX16, VAT1L, NDUFA10, NRBP1, SF3A2, EIF3C, TUBAP4, RP11-15J10.9, SYCP1, PCDHGB7, EXOC1, TLE2, WASF2, TUBB3,
CDK16, PGAM1P2, P4HTM, ZNF212, MRPL28, NUBP1, RAD51AP2, TOMM20P2, LIPJ, NFKBIL1, DNAJC1, FAM181A, NCSTN, BAIAP2, PTPDC1, KLHL32, PRKACB, GTF2IP5, C6orf89, AGPAT4, GPM6B, ZNF436, LRGUK, TBC1D22B, CLEC18A,
ZNF112, MLLT11, HMG20A, MAGEL2, KLHL7, RP11-613M10.8, RP11-874G11.1, SERINC1, ATF7IP, RP11-357G3.1, WDR24, AC018738.2, BNIP3, FASTK, AC004381.6, RAB1A, TCAF1P1, FUT2BP, AKR7A2, PSMC3IP, BCL7A, RELL2, ABCB6, AP3S2, LSM12P1,
GSTA4, SMARCB1, RP11-386G11.11, CREB5, PHF11, SNTA1, IMPA1, C5orf47, SULT4A1, MATK, RP11-188I24.1, MPP2, RP4-665N4.4, KLC1, ITPRID1, TTLL12, SAFB, LIMS2, TMEM198B, IST1, DCTN2, BCORL1, NOS1AP, RP11-392E22.5, PJA1,
KDM3A, STK33P1, USP5, TOE1, GNG2, AC004985.12, PJA2, TSC22D1, RSRP1, IL11RA, TRPC4AP, KDM5D, SPATA22, TAFAZZIN, GGT7, NBR1, F8, TSC2, INSRR, NIPSNAP2, WASF1, TCEA1, TAB1, MED15
